Gene list: SRP-dependent cotranslational protein targeting to membrane, translocation (GO:0006616)
Species: Saccharomyces cerevisiae
Database: YeastEnrichr library GO Biological Process 2018
Set type: genes annotated to a Gene Ontology biological process

Genes (17):
KAR2, SBH1, SBH2, SEC61, SEC65, SIL1, SRP14, SRP21, SRP54, SRP68, SRP72, SSA1, SSA2, SSA3, SSA4, SSH1, SSS1
